Organism: Homo sapiens
Source: miEAA, miRBase Seed family mature

microRNAs (1):
hsa-miR-6845-3p

microRNA set: CUCUCCU
